GO term: endocardium development
Species: Rattus norvegicus
Database: Gene Ontology annotations
Description: The process whose specific outcome is the progression of the endocardium over time, from its formation to the mature structure. The endocardium is an anatomical structure comprised of an endothelium and an extracellular matrix that forms the innermost layer of tissue of the heart, and lines the heart chambers.
Identifier: GO:0003157
Parent terms: is a animal gross anatomical part developmental process; part of heart development
Child terms with annotated genes: endocardium morphogenesis (6); endocardial cell differentiation (6)
Aspect: biological process
Evidence codes: IEA electronic annotation; ISO sequence orthology

Genes annotated directly (5):
- Rbpj (recombination signal binding protein for immunoglobulin kappa J region): involved in, ISO
- Stk3 (serine/threonine kinase 3): acts upstream of or within, ISO | involved in, IEA
- Stk4 (serine/threonine kinase 4): acts upstream of or within, ISO | involved in, IEA
- Kdr (kinase insert domain receptor): involved in, ISO
- Notch1 (notch receptor 1): involved in, IEA; ISO

Further genes annotated to more specific terms (7):
Acvr1 Nrg1 Ovol2 Prox1 Smad4 Sox17 Sox18
